Organism: Homo sapiens
Source: LncTarD

Positively regulated targets (1):
- ZEB2 (zinc finger E-box binding homeobox 2): Colorectal cancer, ceRNA(miR-215), cell metastasis(+); PMID 29187907

Regulator (lncRNA or gene): UICLM (up-regulated in colorectal cancer liver metastasis)
